Organism: Homo sapiens
Source: Human Phenotype Ontology gene annotations

Genes with this phenotype in their diseases (1):
- SC5D (sterol-C5-desaturase): lathosterolosis (OMIM:607330, 1/1)

Phenotype: Elevated circulating lathosterol concentration
Concentration of lathosterol in the blood circulation above the upper limit of normal.
Identifier: HP:0034936
Parent terms: is a Abnormal circulating cholesterol concentration
